Cell type: inflorescence meristem, shoot system meristem
Species: Oryza sativa
Database: Plant Cell Marker DataBase
Plant Ontology: PO:0000230
Tissue: shoot system meristem

Markers, experimental evidence (8):
- LOC4327431 (transcription factor LAX PANICLE 1-like): PMID 33450933
- LOC4334219 (dof zinc finger protein 4-like): PMID 30302902
- LOC4340969 (protein CUP-SHAPED COTYLEDON 1): PMID 32964416
- LOC4346008 (protein CUP-SHAPED COTYLEDON 3): PMID 32964416
- LOC_Os03g54170: PMID 19933267, 22570445
- LOC_Os04g08034: PMID 16753820
- LOC_Os04g51000: PMID 21910771
- LOC_Os11g38270: PMID 18676878
